Gene list: decreased angiogenesis
Species: Mus musculus (genes given as human orthologs)
Database: Harmonizome dataset MPO Gene-Phenotype Associations
Description: reduced process of blood vessel formation and the subsequent remodeling process; does not refer to the initial establishment of the vascular network (Mammalian Phenotype Ontology, MP_0005602)
Link: http://www.informatics.jax.org/searches/Phat.cgi?id=MP:0005602
Set type: phenotype
Association: gene-phenotype associations from phenotyping studies of knockout mice
Measurement: association by various assays depending on phenotype

Genes (63):
ABI1, AGTR2, ANGPT1, ANGPTL4, ARHGEF4, CCDC88A, CCL13, CCM2, CCN2, CD151, CD44, CDH5, CHM, CLIC4, CREBBP, CTSS, DCBLD2, EGFL7, ENG, EPO, EPOR, ESAM, F11R, FBLN5, FBXW7,
FOLH1, FZD4, G6PD, HIF1A, ICAM1, ITGB4, KLF5, MAP3K3, MAPK7, MMP13, MMP14, MMP2, NOSTRIN, NOTCH1, NR2F2, NRARP, NRP1, PDGFRB, PKNOX1, PLAT, PLAUR, PLD1, PLEKHG5, PLG, RAC2,
RAMP2, RAP1A, RNF7, ROBO4, RUNX2, SDC4, SERPINE1, SHC1, SMAD5, TLR2, TLR4, VASH2, VEGFA
